Set: CRANIAL NERVE
Species: Homo sapiens
Database: Enrichr library TISSUES Experimental 2025
Set type: genes or proteins expressed in a tissue or cell type
Resource: https://tissues.jensenlab.org/Search

Genes (243):
UBB RSF1 ROMO1 CRYAB SDHAF4 ATP5F1E CD63 RPS23 CD99 RPL11 TMSB4X ZFP36 IGFBP6 SOD1 WNT3A GRTP1 CALM2 PCBP1 ZNF75A UCHL1 RBFOX2 RPL30 ITGA5 RPS13 DDX55
CD74 MTPN C1S AGAP3 JUND VIM FSTL1 FSCB SLC6A17 PEBP1 KLF2 MGP TIMP3 HERPUD1 HINT1 EML6 OTUD6B RPL23 RPL27 YWHAQ PXMP2 MAP1B SPARCL1 RPLP2 RNASEH2A
FTH1 CAMK2N2 RPS16 RTN4 DUSP12 EIF4G2 ADM RPS6 CCN2 HNRNPH2 ANKRD20A1 KMT5C CLU NEFH TPT1 RPS4X TSC22D1 SLC38A1 VPS52 H3-3B BEX3 UBC CD81 RPS15A CYB5R3
STMN2 USP48 SKP1 AARS2 MYL12A ATP5F1B SERPINF1 SNRNP48 CWC22 RPL27A RACK1 FOS LDHA HSP90AA1 GLUL DYNLL1 FAU CDPF1 S100A10 EPB41L5 CEBPD DNAJC5 RPS25 NUP210L IGFBP7
PLEKHA7 MYL6 RPL8 RPL37A HSPA5 SUDS3 B2M EEF1B2 NNMT GSN DDX5 ZNF680 SFTPA2 LENG1 G0S2 SLF1 RPL37 RPL6 CEBPB FMOD LRRC7 RPS27A ZMIZ1 SRP14 ANXA5
TAGLN RPS8 YBX1 NOP53 RPL39 MORF4L2 RPS21 RPS18 RPS9 HSPB1 RPL18A RPS28 ATP1B3 RPS14 ALDH2 ADIPOQ GPX4 RPL35A ANXA1 RPL9 TOMM40 PPIL4 LGALS1 TMEM130 PRAM1
PLPP3 RPL10A RPS29 UBA52 HSPA8 RPS3A PROSER2 ARV1 SHISA3 ADIRF RPS19 FYRD1 TMSB10 PAGE3 ZNF786 COL1A2 COX6A1 HSP90AB1 NDRG1 ATP5F1A RPS15 ACTA2 TOMM7 RPS26 SKA2
SNX32 TUBA1A HSPA1B SCAND3 PLP1 PYM1 GPX3 OAT RPL34 ZNF28 RETSAT LGALS3 NAT16 LONP1 SPATA9 TTBK1 EIF3L EEF2 LAPTM4A CNBP RHOB RPS7 TEX35 ADAMTS1 HSPA1A
TMA7 EIF4A2 OAZ1 SDCBP SLC25A6 APOD RPL32 SPARC NPM1 TXNIP NUDT12 SEPTIN7 RPL14 FABP4 NEFM RPS24 ITM2B PLCD3 RPL36A BPHL PGAM4 RPL5 RAB23 RPL4 DSTN
NFKBIA RPS11 H3-5 S100A5 RPLP0 ATF4 A2M SYT4 RPL19 MXRA7 KIF23 SERPING1 LPL EIF1 PPA1 GIMAP7 DCN RPLP1
